Organism: Homo sapiens
Source: Harmonizome dataset Sanger Dependency Map Cancer Cell Line Proteomics
Set type: cell line
Association: gene-cell line associations by differential expression of genes across cell lines
Measurement: protein expression by mass spectrometry

Higher abundance (98):
AP2A2, PDIA4, CCDC134, NOC2L, NOL6, ADAMTS12, LOC105371745, PLD3, RALY, RRP9, SLC39A14, B3GALT6, MOGS, LOC442389, RNF170, AGAP3, FDXR, CIT, LAMA5, IMP3, CPSF1, SLC25A13, MIS18A, HSPA2, FASTKD5,
SHMT2, COL18A1, DCAF13, NUP107, MRPL4, PTRH1, ECE1, WDR18, NDUFS5, MRPL38, QSOX2, PDCD11, STARD9, PIGT, RABAC1, MRPS2, RCL1, VCAN, HAUS6, AGRN, SYNE2, LAMC1, TOMM5, RABGEF1, KRR1,
MRPL2, DDX52, ATP11A, RDH13, WDR36, NOP56, MRPL21, NUP37, IMP4, LRPPRC, SUMF1, NDUFAF7, TST, UTP15, MRPS24, SDHB, SPON1, KNG1, RPS6KA3, SLC3A2, SIX1, SDF4, MRPS9, SARS2, HMGCR,
LAMB1, FABP3, TRABD, MTA3, FAM3C, SLIT1, BRD1, GNAI1, PHF14, NEU1, TOR2A, PPHLN1, HIBADH, LEMD3, LZTS1, BCAM, NIPSNAP1, ATF4, TOMM20, CHID1, MRPL23, PELP1, UBN1

Lower abundance (100):
- GTF2E2 (general transcription factor IIE subunit 2)
- LAMA1 (laminin subunit alpha 1)
- ALDH1L2 (aldehyde dehydrogenase 1 family member L2)
- CMTR1 (cap methyltransferase 1)
- PPP1R14B (protein phosphatase 1 regulatory inhibitor subunit 14B)
- MCM2 (minichromosome maintenance complex component 2)
- SAP130 (Sin3A associated protein 130)
- PRRC2A (proline rich coiled-coil 2A)
- PCF11 (PCF11 cleavage and polyadenylation factor subunit)
- NUDT3 (nudix hydrolase 3)
- SCAF8 (SR-related CTD associated factor 8)
- CWC27 (CWC27 spliceosome associated cyclophilin)
- SLC39A7 (solute carrier family 39 member 7)
- SLK (STE20 like kinase)
- CLMN (calmin)
- VANGL1 (VANGL planar cell polarity protein 1)
- DDX46 (DEAD-box helicase 46)
- TXNDC9 (thioredoxin domain containing 9)
- LOC101928572 (uncharacterized LOC101928572)
- EIF3J (eukaryotic translation initiation factor 3 subunit J)
- PLP2 (proteolipid protein 2)
- ZRANB2 (zinc finger RANBP2-type containing 2)
- AKT1S1 (AKT1 substrate 1)
- ROCK1 (Rho associated coiled-coil containing protein kinase 1)
- NCALD (neurocalcin delta)
- KATNAL1 (katanin catalytic subunit A1 like 1)
- ABHD17B (abhydrolase domain containing 17B, depalmitoylase)
- AGL (amylo-alpha-1,6-glucosidase and 4-alpha-glucanotransferase)
- SRRM2 (serine/arginine repetitive matrix 2)
- NDUFA1 (NADH:ubiquinone oxidoreductase subunit A1)
- TCP1 (t-complex 1)
- CUTA (cutA divalent cation tolerance homolog)
- AFF2 (ALF transcription elongation factor 2)
- CEBPA (CCAAT enhancer binding protein alpha)
- USF1 (upstream transcription factor 1)
- HSP90AA4P (heat shock protein 90 alpha family class A member 4, pseudogene)
- PTRHD1 (peptidyl-tRNA hydrolase domain containing 1)
- WDR26 (WD repeat domain 26)
- ENOPH1 (enolase-phosphatase 1)
- GNL3L (G protein nucleolar 3 like)
- CIAO1 (cytosolic iron-sulfur assembly component 1)
- POTEJ (POTE ankyrin domain family member J)
- EIF2S3 (eukaryotic translation initiation factor 2 subunit gamma)
- ZNF800 (zinc finger protein 800)
- YBX1 (Y-box binding protein 1)
- FAM171A2 (family with sequence similarity 171 member A2)
- ABI2 (abl interactor 2)
- ANKS1B (ankyrin repeat and sterile alpha motif domain containing 1B)
- LINC01254 (long independently transcribed non-coding RNA 1254)
- RABEP1 (rabaptin, RAB GTPase binding effector protein 1)
- COMMD9 (COMM domain containing 9)
- PTPN23 (protein tyrosine phosphatase non-receptor type 23)
- THYN1 (thymocyte nuclear protein 1)
- POLE3 (DNA polymerase epsilon 3, accessory subunit)
- AMDHD2 (amidohydrolase domain containing 2)
- PACS1 (phosphofurin acidic cluster sorting protein 1)
- DLGAP4 (DLG associated protein 4)
- UBE2A (ubiquitin conjugating enzyme E2 A)
- AIDA (axin interactor, dorsalization associated)
- FOXK1 (forkhead box K1)
- BRCC3 (BRCA1/BRCA2-containing complex subunit 3)
- RPA3 (replication protein A3)
- NCOR2 (nuclear receptor corepressor 2)
- DDT (D-dopachrome tautomerase)
- AKAP8L (A-kinase anchoring protein 8 like)
- CASP3 (caspase 3)
- TBCE (tubulin folding cofactor E)
- SNX30 (sorting nexin family member 30)
- FAF1 (Fas associated factor 1)
- PPP2R5D (protein phosphatase 2 regulatory subunit B'delta)
- KCTD1 (potassium channel tetramerization domain containing 1)
- MLLT11 (MLLT11 transcription factor 7 cofactor)
- GGA2 (golgi associated, gamma adaptin ear containing, ARF binding protein 2)
- CXCL11 (C-X-C motif chemokine ligand 11)
- WDR70 (WD repeat domain 70)
- NCAPH2 (non-SMC condensin II complex subunit H2)
- RTTN (rotatin)
- RANBP3 (RAN binding protein 3)
- SDCBP (syndecan binding protein)
- LAMC2 (laminin subunit gamma 2)
- SUGP1 (SURP and G-patch domain containing 1)
- PLOD2 (procollagen-lysine,2-oxoglutarate 5-dioxygenase 2)
- CFAP47 (cilia and flagella associated protein 47)
- MICU2 (mitochondrial calcium uptake 2)
- GEMIN5 (gem nuclear organelle associated protein 5)
- ZMAT2 (zinc finger matrin-type 2)
- RAPGEF4 (Rap guanine nucleotide exchange factor 4)
- PPP1CB (protein phosphatase 1 catalytic subunit beta)
- RPL32 (ribosomal protein L32)
- TRAPPC8 (trafficking protein particle complex subunit 8)
- COL5A2 (collagen type V alpha 2 chain)
- RELL1 (RELT like 1)
- GALK2 (galactokinase 2)
- CUL5 (cullin 5)
- KANK2 (KN motif and ankyrin repeat domains 2)
- YEATS2 (YEATS domain containing 2)
- CCT6A (chaperonin containing TCP1 subunit 6A)
- TTC4 (tetratricopeptide repeat domain 4)
- ATP6V0D2 (ATPase H+ transporting V0 subunit d2)
- ZNF593 (zinc finger protein 593)

Gene list: JHH-1
cell line derived from Hepatocellular Carcinoma Tumour (Cell Model Passports, SIDM00618)
Link: https://cellmodelpassports.sanger.ac.uk/passports/SIDM00618
